Gene set: PMC10523328__F2
Species: Homo sapiens
Database: Harmonizome dataset PFOCR Pathway Figure Associations 2024
Description: Tactile twist: decoding the phenomena of mechanical itch and alloknesis (Pathway Figure Optical Character Recognition, )
Study: PMC10523328
Link: https://pfocr.wikipathways.org/figures/PMC10523328__F2.html
Set type: pathway
Association: protein-pathway associations extracted from figures in published literature
Measurement: association by literature curation

Genes (10):
PIEZO2 PIEZO1 NPY GRPR ITCH NPPB CALCR FOXP2 GRP UCN3
